Organism: Homo sapiens
Source: KEA3, STRING library
Content: functional partners from STRING

Associated proteins (816):
A1BG-AS1, AADAT, ACACA, ACTR2, ADCK2, ADGRA1, ADGRA2, ADGRA3, AKAP9, AKT1, AKT2, AKT3, AKTIP, AMPH, ANKMY1, ANKRD22, ANO7, APOE, APP, ARF1, ARF3, ARFGEF2, ARL11, ARL13B, ARV1,
ASPN, ATG4B, ATP5F1D, ATR, AURKA, AURKB, AURKC, AXIN1, B3GNT6, BBX, BCKDK, BECN1, BEX3, BGN, BIN1, BIN2, BIN3, BLZF1, BOP1, BRCA1, BRCA2, BRD2, BRD3, BRD4, BRDT,
BRF1, BRSK1, BRSK2, BUB1B, C1GALT1C1, C1QBP, C1QL2, CAB39, CAB39L, CALM1, CALM2, CALM3, CALML4, CAMK1, CAMK1D, CAMK1G, CAMK2A, CAMK2D, CAMK2G, CAMK4, CASK, CASP3, CASP5, CCM2, CCM2L,
CCND1, CD180, CD24, CDC14A, CDC14B, CDC20, CDC20B, CDC42, CDC7, CDH19, CDH20, CDH7, CDK1, CDK10, CDK14, CDK15, CDK16, CDK17, CDK18, CDK2, CDK3, CDK4, CDK5, CDK6, CDK7,
CDK9, CDKL1, CDKL2, CDKL4, CDKN2A, CDKN3, CEBPA, CEBPB, CEP97, CETN1, CETN2, CETN3, CHAD, CHADL, CHEK1, CHEK2, CHP1, CNTRL, COMMD1, COQ2, CORO1A, CORO1B, CORO1C, CORO2A, CORO2B,
CORO6, CPN2, CPSF1, CRB1, CRB2, CREB1, CREB3L2, CRK, CRYL1, CSF2, CSNK2A1, CSNK2A2, CSNK2A3, CSNK2B, CTNND1, CTTNBP2, CTTNBP2NL, CUL3, CYP4X1, DAB2, DAPK2, DAPK3, DCLRE1A, DCN, DCX,
DDX49, DFFB, DGKZ, DIS3, DIS3L, DIS3L2, DLC1, DMAP1, DNAAF1, DNAAF11, DNAI4, DNAJB1, DNAJC6, DNAL1, DNMT1, DNMT3A, DNMT3B, DOCK7, DRC3, DRC5, DTYMK, DUSP1, DUSP10, DUSP12, DUSP13B,
DUSP14, DUSP15, DUSP16, DUSP18, DUSP19, DUSP2, DUSP21, DUSP22, DUSP23, DUSP26, DUSP28, DUSP29, DUSP3, DUSP4, DUSP5, DUSP6, DUSP7, DUSP8, DUSP9, DYNLL1, EBNA1BP2, ECM2, EEF2K, EGF, EHD4,
EIF2AK2, EIF4A3, EML1, EML2, EPM2A, EPN1, EPYC, ERBIN, ERGIC3, ERMN, FARP2, FASN, FAT2, FATE1, FBXO45, FGFR1OP2, FGL1, FKBP8, FLII, FLRT1, FLRT3, FMOD, FRK, FRY, FRYL,
FZR1, GAK, GCC2, GET4, GFRA3, GIPC1, GMFB, GOLGA1, GOLGA2, GOLGA3, GOLGA6A, GOLGA6B, GOLGA6C, GOLGA6D, GOLGA6L1, GOLGA6L2, GOLGA6L22, GOLGA6L6, GOLGA8A, GOLGA8B, GOLGA8F, GOLGA8G, GOLGA8H, GOLGA8J, GOLGA8K,
GOLGA8M, GOLGA8N, GOLGA8O, GOLGA8Q, GOLGA8R, GOLGA8S, GOLGA8T, GOLM2, GOLPH3, GORASP1, GORASP2, GP1BA, GP1BB, GP5, GP9, GPR156, GPR83, GPS1, GSK3B, GTF2A1, GTPBP6, H3-7, HBS1L, HCK, HDAC4,
HEG1, HELZ2, HIPK4, HK2, HMGXB3, HMOX2, HRAS, HSP90AA1, HSP90AB1, HSPB9, HSPE1-MOB4, HTATIP2, HTN3, IGFALS, IGSF10, IKBKG, IL1B, INS, IRAK4, ISLR, ISLR2, ITGA3, ITGA4, ITGB1, ITGB1BP1,
ITPKA, ITPKB, JAG2, JAKMIP2, JAKMIP3, JMJD4, JUN, KERA, KIDINS220, KIF1A, KIF20A, KLF2, KRAS, KRI1, KRIT1, LARP1, LATS1, LATS2, LCAT, LDLR, LETMD1, LGALS4, LGR4, LGR5, LGR6,
LINGO1, LINGO2, LINGO3, LINGO4, LMF1, LONRF1, LRCH1, LRCH2, LRCH3, LRCH4, LRFN1, LRFN2, LRFN3, LRFN4, LRFN5, LRG1, LRGUK, LRIG1, LRIG2, LRIG3, LRIT1, LRIT2, LRIT3, LRMDA, LRP8,
LRR1, LRRC1, LRRC10, LRRC10B, LRRC15, LRRC17, LRRC18, LRRC19, LRRC2, LRRC20, LRRC23, LRRC24, LRRC26, LRRC28, LRRC3, LRRC30, LRRC32, LRRC37A, LRRC37A2, LRRC37A3, LRRC38, LRRC39, LRRC3B, LRRC3C, LRRC4,
LRRC40, LRRC43, LRRC46, LRRC49, LRRC4B, LRRC4C, LRRC52, LRRC53, LRRC55, LRRC56, LRRC57, LRRC58, LRRC59, LRRC61, LRRC63, LRRC66, LRRC69, LRRC7, LRRC70, LRRC8A, LRRC8B, LRRC8C, LRRC8D, LRRC8E, LRRC9,
LRRCC1, LRRD1, LRRIQ1, LRRIQ3, LRRIQ4, LRRK1, LRRK2, LRRN1, LRRN2, LRRN3, LRRN4, LRRTM1, LRRTM2, LRRTM3, LRRTM4, LRSAM1, LRTM1, LRTM2, LRWD1, LUM, LYPD1, LZTR1, MAB21L4, MACF1, MAGED1,
MAN1A2, MAP2K1, MAP2K2, MAP2K3, MAP2K4, MAP2K5, MAP3K14, MAP3K19, MAP3K3, MAP7, MAPK1, MAPK10, MAPK11, MAPK12, MAPK13, MAPK14, MAPK15, MAPK3, MAPK4, MAPK6, MAPK7, MAPK8, MAPK9, MAPKAPK2, MAPKAPK3,
MAPT, MARCHF2, MARCHF3, MAST1, MBNL3, MBP, MFHAS1, MKNK2, MOB1A, MOB1B, MOB2, MOB3A, MOB3B, MOB3C, MOB4, MOS, MPP2, MRPL17, MSN, MST1, MTMR6, MTOR, MTPAP, MXRA5, MYD88,
MYL2, MYLK4, MYO1A, MYO1B, MYO1C, MYO1D, MYO1G, MYO1H, NDUFS8, NEDD9, NEK1, NEK2, NEK3, NEK6, NELFB, NES, NIM1K, NKX6-1, NKX6-2, NLRP11, NLRP3, NLRP8, NOMO1, NOTCH1, NOTCH2,
NOTCH2NLA, NOTCH3, NRAS, NRROS, NSF, NTRK3, NUAK1, NUAK2, NYX, OGN, OMD, OMG, OPTC, OXSR1, PAFAH1B1, PAK1, PAK4, PALS1, PALS2, PAX6, PAXBP1, PDCD10, PDCD5, PDCD6, PDIK1L,
PDPK1, PGCKA1, PHF12, PHKG1, PHKG2, PHLPP2, PI4KA, PI4KB, PIDD1, PIK3CA, PIM1, PIM2, PIM3, PKMYT1, PKN1, PLA2G15, PLEK, PLIN2, PNCK, PODN, PODNL1, PPARG, PPARGC1A, PPM1B, PPP1CB,
PPP1CC, PPP1R14C, PPP1R37, PPP1R7, PPP2CA, PPP2CB, PPP2R1A, PPP2R1B, PPP2R2A, PPP2R2B, PPP2R2C, PPP2R2D, PPP2R5A, PPP3R2, PRELP, PREX1, PRKAA1, PRKAA2, PRKACA, PRKACB, PRKACG, PRKAG1, PRKAG2, PRKRIP1, PRKX,
PROSER2, PSKH1, PSKH2, PSME3, PTEN, PTGS2, PTPA, PTPDC1, PTPN12, PTPN13, PXN, RAB11A, RAB3GAP1, RAC1, RAC2, RAC3, RALB, RALBP1, RALGAPA1, RALY, RANBP9, RAP1A, RAP1B, RAP2A, RAPGEF6,
RASD2, RBM12, RBM12B, RDX, RELN, RELT, RER1, REV3L, RHOA, RHOB, RHOBTB1, RHOBTB2, RHOBTB3, RHOC, RHOD, RHOF, RHOG, RHOH, RHOJ, RHOQ, RHOT2, RHOU, RHOV, RIPK3, RLF,
RND1, RND2, RND3, RNF25, RNF7, RNPEPL1, ROCK2, RPL12, RPL5, RPS6KB1, RPS6KB2, RSU1, RTN4R, RTN4RL1, RTN4RL2, RTP5, RUFY3, RXFP1, RXFP2, SAT2, SAV1, SBK2, SCAF1, SCARF2, SCRIB,
SCYL1, SELENOP, SEPTIN11, SEPTIN2, SEPTIN6, SF3A3, SFN, SGK1, SGK2, SGK3, SHARPIN, SHOC2, SIKE1, SLC22A13, SLC2A10, SLC2A12, SLC2A13, SLC2A4, SLC2A6, SLC2A8, SLC35F5, SLC41A3, SLC9A5, SLIT1, SLIT2,
SLIT3, SLMAP, SMAD4, SMIM2, SMURF1, SNCA, SNED1, SNRPA1, SNRPB, SNX17, SOCS2, SOCS5, SOD1, SOD2, SPMIP7, SPON1, SRC, SRGAP2C, SRPK1, SRPK2, SRPK3, SSH1, SSH2, SSH3, SSNA1,
STK11, STK11IP, STK16, STK17A, STK17B, STK24, STK26, STK3, STK32A, STK32B, STK32C, STK38, STK38L, STK39, STK4, STRADA, STRADB, STRIP1, STRIP2, STRN, STRN3, STRN4, STUB1, STYX, STYXL1,
STYXL2, SURF4, TAF5, TAF5L, TAGLN, TAOK1, TAOK2, TBC1D20, TBC1D31, TBC1D7, TBCB, TBCD, TBL3, TCP1, TEN1-CDK3, THAP4, TJP1, TLR1, TLR10, TLR2, TLR3, TLR4, TLR5, TLR6, TLR7,
TLR8, TLR9, TMEM255A, TMEM63C, TNF, TNFRSF21, TNS1, TNS2, TNS3, TNS4, TP53, TPBG, TPBGL, TPRA1, TPTE, TPTE2, TRAF3IP3, TRAF6, TRIL, TRIM39, TRIM47, TRIP11, TSC2, TSKU, TSSK1B,
TSSK2, TSSK3, TSSK4, TSSK6, UBE2B, UCP3, ULK3, UNC13D, USO1, USP6, VASN, VEGFA, VEGFC, VLDLR, VPS51, WAS, WASL, WDR18, WDR64, WWTR1, XAB2, XPO1, XRRA1, YAP1, YWHAB,
YWHAE, YWHAG, YWHAH, YWHAQ, YWHAZ, ZFP36, ZFP36L1, ZFP36L2, ZMIZ2, ZNF146, ZNF524, ZNF541, ZNF598, ZNF680, ZNF710, ZRANB1

Kinase: STK25 (serine/threonine kinase 25)
